Organism: Homo sapiens
Source: Harmonizome dataset PFOCR Pathway Figure Associations 2024
Set type: pathway
Association: protein-pathway associations extracted from figures in published literature
Measurement: association by literature curation

Genes (25):
AKAP13, APC, APP, CCNA2, CCNE2, CCNG1, CD2, CDKN2A, CR2, FCER2, HMGA1, HMMR, KPNA3, LPP, MB, MRAS, MTPN, MYBL2, RAPGEF1, RRM2, S1PR3, ST8SIA1, TFRC, TPX2, VAV3

Set: PMC3245506__F6
Network of differentially expressed genes in transgenics at 12 months (parametric and nonparametric approaches) (Pathway Figure Optical Character Recognition, )
Study: PMC3245506
Link: https://pfocr.wikipathways.org/figures/PMC3245506__F6.html
